cilostazol pharmacodynamics pathway
Homo sapiens, Rat Genome Database Pathway Ontology annotations

The pathway of cilostazol-interaction and of the biochemical or physiological responses to drug. The drug is a selective inhibitor of phosphodiesterase type 3. The increase in cyclic AMP (cAMP) and subsequent increase in active protein kinase A (PKA) leads to inhibition of platelet aggregation. Genetic variations can cause differences in the response of the organism to the drug.

Identifier: PW:0002288
Parent terms: is a cilostazol drug pathway
Evidence codes: EXP inferred from experiment

Genes annotated directly (1):
- PDE4D (phosphodiesterase 4D): EXP from SMPDB
